Organism: Homo sapiens
Source: Probes & Drugs

Targets (4):
- HIF1A (hypoxia inducible factor 1 subunit alpha): biochemical pActivity 5.7
- ESR1 (estrogen receptor 1): biochemical pActivity 4.74
- KMT2A (lysine methyltransferase 2A): biochemical pActivity 5.5
- RECQL (RecQ like helicase): biochemical pActivity 7.35

Compound: DIETHYLSTILBESTROL DIPROPIONATE
